PMC1502529__F6
Homo sapiens, Harmonizome dataset PFOCR Pathway Figure Associations 2023

Network modeling (Pathway Figure Optical Character Recognition, )

Study: PMC1502529
Link: https://pfocr.wikipathways.org/figures/PMC1502529__F6.html
Set type: pathway

Genes (23):
PDCD6, ERBB2, STAM, SOS1, PTK2, PIK3R2, PTPN11, CBL, EGFR, AXL, FYN, EPS15, GSN, VAV2, CBLB, GIT2, HGS, JUP, PXN, SHC1, PLCG1, PIK3R1, GRB2
